Set: Congenital stationary night blindness ORPHA:215
Species: Homo sapiens
Database: Enrichr library Orphanet Augmented 2021
Set type: genes associated with a disease
Resource: http://www.orphadata.org/

Genes (109):
- ACSL6 (acyl-CoA synthetase long chain family member 6)
- AIPL1 (AIP like 1 HSP90 co-chaperone)
- BSPH1 (binder of sperm protein homolog 1)
- C2orf92 (chromosome 2 open reading frame 92)
- CABP2 (calcium binding protein 2)
- CABP4 (calcium binding protein 4)
- CABP5 (calcium binding protein 5)
- CACNA1A (calcium voltage-gated channel subunit alpha1 A)
- CACNA1F (calcium voltage-gated channel subunit alpha1 F)
- CACNA2D4 (calcium voltage-gated channel auxiliary subunit alpha2delta 4)
- CATSPER2 (cation channel sperm associated 2)
- CATSPERG (catsper channel auxiliary subunit gamma)
- CCDC180 (coiled-coil domain containing 180)
- CCDC30 (coiled-coil domain containing 30)
- CLRN1 (clarin 1)
- CNGB1 (cyclic nucleotide gated channel subunit beta 1)
- CPLX4 (complexin 4)
- CROCCP3 (CROCC pseudogene 3)
- CRX (cone-rod homeobox)
- DDX25 (DEAD-box helicase 25)
- DEFB119 (defensin beta 119)
- DPY19L2P2 (DPY19L2 pseudogene 2)
- EYS (EGF-like photoreceptor maintenance factor)
- FABP12 (fatty acid binding protein 12)
- FAM228B (family with sequence similarity 228 member B)
- GABRG3 (gamma-aminobutyric acid type A receptor subunit gamma3)
- GABRR3 (gamma-aminobutyric acid type A receptor subunit rho3)
- GNAT1 (G protein subunit alpha transducin 1)
- GNB3 (G protein subunit beta 3)
- GNL2P1 (G protein nucleolar 2 pseudogene 1)
- GPR179 (G protein-coupled receptor 179)
- GRK1 (G protein-coupled receptor kinase 1)
- GRK7 (G protein-coupled receptor kinase 7)
- GRM6 (glutamate metabotropic receptor 6)
- GUCA1C (guanylate cyclase activator 1C)
- GUCY2F (guanylate cyclase 2F, retinal)
- HINFP (histone H4 transcription factor)
- HYPK (huntingtin interacting protein K)
- IMPG2 (interphotoreceptor matrix proteoglycan 2)
- KCNAB3 (potassium voltage-gated channel subfamily A regulatory beta subunit 3)
- KCNB1 (potassium voltage-gated channel subfamily B member 1)
- KCNG4 (potassium voltage-gated channel modifier subfamily G member 4)
- KCNJ14 (potassium inwardly rectifying channel subfamily J member 14)
- KCNV2 (potassium voltage-gated channel modifier subfamily V member 2)
- L3MBTL1 (L3MBTL histone methyl-lysine binding protein 1)
- LACTBL1 (lactamase beta like 1)
- LRIT1 (leucine rich repeat, Ig-like and transmembrane domains 1)
- LRIT2 (leucine rich repeat, Ig-like and transmembrane domains 2)
- LRIT3 (leucine rich repeat, Ig-like and transmembrane domains 3)
- MCF2L2 (MCF.2 cell line derived transforming sequence-like 2)
- MDM4 (MDM4 regulator of p53)
- MYO15A (myosin XVA)
- MYO3B (myosin IIIB)
- NPFFR1 (neuropeptide FF receptor 1)
- NPVF (neuropeptide VF precursor)
- NYX (nyctalopin)
- OPN1LW (opsin 1, long wave sensitive)
- OPN1MW (opsin 1, medium wave sensitive)
- OPN1MW3 (opsin 1, medium wave sensitive 3)
- OR6B3 (olfactory receptor family 6 subfamily B member 3)
- PCARE (photoreceptor cilium actin regulator)
- PDC (phosducin)
- PDE6A (phosphodiesterase 6A)
- PDE6B (phosphodiesterase 6B)
- PDE6C (phosphodiesterase 6C)
- PDE6H (phosphodiesterase 6H)
- PLEKHD1 (pleckstrin homology and coiled-coil domain containing D1)
- RAX2 (retina and anterior neural fold homeobox 2)
- RBP3 (retinol binding protein 3)
- RCVRN (recoverin)
- RD3 (RD3 regulator of GUCY2D)
- RGR (retinal G protein coupled receptor)
- RHO (rhodopsin)
- RLBP1 (retinaldehyde binding protein 1)
- RP1L1 (RP1 like 1)
- RPGRIP1 (RPGR interacting protein 1)
- RS1 (retinoschisin 1)
- RSKR (ribosomal protein S6 kinase related)
- SAG (S-antigen visual arrestin)
- SAMD7 (sterile alpha motif domain containing 7)
- SCAND2P (SCAN domain containing 2 pseudogene)
- SEPTIN7P2 (septin 7 pseudogene 2)
- SLC24A1 (solute carrier family 24 member 1)
- SLC24A4 (solute carrier family 24 member 4)
- SLC2A11 (solute carrier family 2 member 11)
- SLC4A5 (solute carrier family 4 member 5)
- STRC (stereocilin)
- SUZ12P1 (SUZ12 pseudogene 1)
- TAF1L (TATA-box binding protein associated factor 1 like)
- TNR (tenascin R)
- TOGARAM2 (TOG array regulator of axonemal microtubules 2)
- TRIM73 (tripartite motif containing 73)
- TRPM1 (transient receptor potential cation channel subfamily M member 1)
- TTC34 (tetratricopeptide repeat domain 34)
- TVP23A (trans-golgi network vesicle protein 23 homolog A)
- UBAP1L (ubiquitin associated protein 1 like)
- UNC13C (unc-13 homolog C)
- UNC80 (unc-80 subunit of NALCN channel complex)
- VSX1 (visual system homeobox 1)
- VSX2 (visual system homeobox 2)
- ZNF26 (zinc finger protein 26)
- ZNF333 (zinc finger protein 333)
- ZNF37BP (zinc finger protein 37B, pseudogene)
- ZNF382 (zinc finger protein 382)
- ZNF385C (zinc finger protein 385C)
- ZNF445 (zinc finger protein 445)
- ZNF493 (zinc finger protein 493)
- ZNF891 (zinc finger protein 891)
- ZPBP (zona pellucida binding protein)
